# TERF2 (telomeric repeat binding factor 2)

Organism: Homo sapiens
Source: ChEA3 tissue library, liver
Content: genes co-expressed with the factor in samples of this tissue

Co-expressed genes (300):
LYG1, AC002985.3, ARPC4-TTLL3, EIF1P7, CHURC1-FNTB, SPA17, CATSPER3, RP11-762I7.5, HSPA4, CTD-2369P2.10, ZNF2, DHX40P1, NAE1, AC008074.1, MISO1, LOC102724594, PSME3, INMT-MINDY4, THUMPD2, TBC1D7, R3HDM1, RNF25, MTIF3, C9orf43, CTC-260E6.2,
AC096649.1, CAPZB, DEFB130A, MTCO3P46, RP11-1236K1.1, RBM34, RP11-515C16.7, MTND3P8, PMF1-BGLAP, RP11-75A5.1, ZNF519P2, RP4-562D20.2, USP9YP31, OR5AC1, CH17-132F21.4, RP11-380N8.6, RP11-42I10.3, RP11-521F1.1, VN1R36P, OR4A10P, PRDX4P1, RP11-341A22.1, MTND4LP25, AC018892.8, DEFB106B,
IGHVIII-5-2, KRTAP9-11P, MTND4LP31, OR4R1P, RP1-276J11.3, RP13-324D24.1, RP11-656A10.1, CDY19P, CYCSP26, USP9YP36, AL591704.7, RP11-24P24.1, AC009969.1, MED13P1, OR5M12P, RP11-421E17.4, RP11-453N3.7, AC009237.13, RP11-737F10.1, OR8I4P, RP11-384D10.1, CTC-360J11.5, DEFB108D, GS1-388B5.8, MTCO1P44,
OR4A45P, RP11-139F9.1, RP11-275O4.4, RP11-72M10.2, UBE2V1P10, AC013442.1, BRD9P1, DEFB105B, IGHVIII-67-3, LCE3B, OR5BM1P, PGAM3P, RP11-196I18.2, RP11-338I24.1, RP11-478L17.1, RP11-758H6.1, RP4-555N2.4, AC009161.1, CTD-2351A8.1, MTND1P7, RP11-27G13.5, RP11-313I2.6, RP11-490P13.2, RP11-657G5.2, RP11-80F22.16,
SNRPFP3, SS18L2P2, ABC9-43961700F1.1, AC004866.1, AC005042.1, AC006133.3, AC006499.9, AC007322.5, AC008622.1, AC008641.1, AC009121.1, LINC03052, AC010086.5, AC010154.2, AC010518.3, AC011380.1, AC012363.1, AC015818.6, AC016734.1, AC018902.1, AC022210.1, AC023274.4, AC026449.1, AC027124.3, AC055866.1,
AC063956.1, AC063956.2, AC069157.1, AC069499.1, AC073130.2, AC091304.1, AC098784.1, AC104581.1, AC105009.1, AC107399.1, AC126407.1, AC137675.1, AF196972.10, AL049872.1, AL135842.1, AL138751.1, AL158839.1, AL162426.1, AL356135.1, AP001888.1, BPY2DP, CDY11P, CDY12P, CDY13P, CDY14P,
CDY17P, CDY23P, CDY2B, CDY3P, CDY5P, CDY8P, CDY9P, CH17-184J24.2, CH17-184J24.3, CH17-184J24.4, CH17-184J24.5, CH17-220P3.1, CH17-220P3.2, CH17-220P3.3, CH17-223I5.10, CH17-223I5.7, CHEK2P4, COTL1P2, CR759815.1, CR847794.1, CT476828.15, CT476828.7, CT476828.8, CTD-2031P19.4, CTD-2526L21.2,
CTD-3093M3.1, CTD-3216D2.4, DASS-23B5.2, DASS-397D15.5, DEFB108A, DEFB114, DLGAP5P1, DNAJC19P2, DNAJC19P3, DUX4L1, DUX4L2, DUX4L21, DUX4L3, DUX4L5, DUX4L6, FABP5P13, FAM90A22, FCF1P9, GU182339.6, GU182343.5, GU182353.5, GU182354.3, GU182354.5, GU182355.5, GU182358.3,
HCG19P, HLA-N, HSFY6P, HSFY7P, HSFY8P, IGHD1-1, IGHD1-14, IGHD1-20, IGHD1-26, IGHD1-7, IGHD1OR15-1A, IGHD1OR15-1B, IGHD2-21, IGHD2OR15-2A, IGHD2OR15-2B, IGHD3OR15-3A, IGHD3OR15-3B, IGHD4-11, IGHD4-17, IGHD4-23, IGHD4-4, IGHD4OR15-4A, IGHD4OR15-4B, IGHD5-12, IGHD5-18,
IGHD5-24, IGHD5-5, IGHD5OR15-5A, IGHD5OR15-5B, IGHD6-13, IGHD6-19, IGHD6-25, IGHD6-6, IGHD7-27, IGHV1OR16-2, IGHVII-15-1, IGHVII-62-1, IGHVII-65-1, IGHVIII-22-2, IGHVIII-5-1, IGHVIII-67-2, IGKV2D-19, IGKV2D-36, IGKV3D-34, IGLV3-31, IGLVI-42, IGLVVII-41-1, KB-1582A10.2, KRT18P53, KRTAP9-10P,
KSR1P1, LL22NC03-23C6.15, MICG, MRPS16P3, MTCO1P56, MTCO2P3, MTND1P1, MTND2P3, MTND3P3, MTND4LP19, MTND6P1, NDUFA5P7, NEK4P1, NMTRS-TGA3-1, OR11H2, OR1M4P, OR2N1P, OR2U2P, OR4A42P, OR4K13, OR51C4P, OR8I1P, PNPLA4P1, PRAMEF29P, RAB9AP5,
RBBP4P6, RBMY2KP, REXO1L10P, REXO1L6P, REXO1L9P, RP1-169P22.2, RP1-37N7.7, RP1-66C13.2, RP11-100N3.2, RP11-105L10.1, RP11-109F19.1, RP11-121C1.1, RP11-1236K1.11, RP11-1437A8.2, RP11-144A16.5, RP11-145M9.2, RP11-157B13.1, RP11-157B13.10, RP11-157B13.14, RP11-157F24.1, RP11-163O19.11, RP11-183E24.1, RP11-185J20.2, RP11-1O2.2, RP11-21I4.4
